amine metabolic process
Caenorhabditis elegans, Gene Ontology annotations

The chemical reactions and pathways involving any organic compound that is weakly basic in character and contains an amino or a substituted amino group. Amines are called primary, secondary, or tertiary according to whether one, two, or three carbon atoms are attached to the nitrogen atom.

Identifier: GO:0009308
Synonyms: amine metabolism; cellular amine metabolic process
Parent terms: is a metabolic process
Child terms with annotated genes: biogenic amine metabolic process (16); ethanolamine metabolic process (4); amine biosynthetic process (12)
Aspect: biological process
Evidence codes: IEA electronic annotation

Genes annotated directly (1):
- mig-38 (Abnormal cell migration protein 38): involved in, IEA

Further genes annotated to more specific terms (20):
bas-1, ZC155.4, cat-1, azin-1, T09B9.3, smd-1, T12B3.3, odc-1, spds-1, cat-4, F52F12.9, tbh-1, T22G5.1, rnt-1, tdc-1, hdl-1, dhps-1, basl-1, pah-1, cat-2
